# Brachydactyly-short stature-retinitis pigmentosa syndrome

Organism: Homo sapiens
Source: Orphanet rare diseases and associated genes

Brachydactyly-short stature-retinitis pigmentosa syndrome is a rare, genetic, congenital limb malformation syndrome characterized by mild to severe short stature, brachydactyly, and retinal degeneration (usually retinitis pigmentosa), associated with variable intellectual disability, developmental delays, and craniofacial anomalies.

Associated genes (1):
- CWC27 (CWC27 spliceosome associated cyclophilin): disease-causing germline mutation(s), PMID:28285769

Identifier: ORPHA:166035
Parent terms: is a Dysostosis with brachydactyly with extraskeletal manifestations; is a Multiple congenital anomalies/dysmorphic syndrome-intellectual disability; is a Genetic multiple congenital anomalies/dysmorphic syndrome-intellectual disability; is a Rare disorder with progressive generalized retinal disorder as a major feature
